# potassium ion transport

Organism: Homo sapiens
Source: Harmonizome dataset GO Biological Process Annotations 2025
Set type: biological process
Association: gene-biological process associations from curated gene annotations
Measurement: association by literature curation

The directed movement of potassium ions (K+) into, out of or within a cell, or between cells, by means of some agent such as a transporter or pore. (Gene Ontology, GO_0006813)

Genes (128):
ABCB8, ABCC8, ABCC9, ATP1A2, ATP1A4, ATP1B3, ATP4A, ATP4B, CCDC51, CHORDC1, CNGA2, CNGA4, CNGB1, HCN1, HCN2, HCN3, HCN4, HPN, KCNA1, KCNA10, KCNA2, KCNA3, KCNA4, KCNA5, KCNA6,
KCNA7, KCNAB1, KCNAB3, KCNB1, KCNB2, KCNC1, KCNC2, KCNC3, KCNC4, KCND1, KCND2, KCND3, KCNE1, KCNE2, KCNF1, KCNG1, KCNG2, KCNG3, KCNG4, KCNH1, KCNH2, KCNH3, KCNH4, KCNH5, KCNH6,
KCNH7, KCNH8, KCNIP2, KCNJ10, KCNJ11, KCNJ12, KCNJ13, KCNJ15, KCNJ16, KCNJ2, KCNJ3, KCNJ4, KCNJ5, KCNJ6, KCNJ8, KCNK1, KCNK10, KCNK12, KCNK13, KCNK15, KCNK16, KCNK17, KCNK18, KCNK2, KCNK3,
KCNK4, KCNK5, KCNK6, KCNK7, KCNK9, KCNMA1, KCNMB1, KCNMB3, KCNMB4, KCNN1, KCNN2, KCNN3, KCNN4, KCNQ1, KCNQ2, KCNQ3, KCNQ4, KCNQ5, KCNS1, KCNS2, KCNS3, KCNT1, KCNT2, KCNU1, KCNV1,
KCNV2, LRRC26, LRRC38, LRRC52, LRRC55, MINDY4, NALCN, PKD2L1, PRKD2, SLC12A4, SLC12A6, SLC12A7, SLC17A7, SLC1A3, SLC24A1, SLC24A3, SLC24A4, SLC9A1, SLC9A2, SLC9A3, SLC9A4, SLC9A5, SLC9A7, SLC9A8, SLC9A9,
SLC9C1, SLC9C2, TMEM175

Link: http://amigo.geneontology.org/amigo/term/GO:0006813
